ARPC5L (Homo sapiens): relations recorded in MSigDB transcription factor motif sets

ARPC5L has its expression controlled by CDC5L; E2F1; ETS2; GFI1; JUN; MAZ; MEF2A; SP1.